Organism: Homo sapiens
Source: Enrichr library Virus-Host PPI P-HIPSTer 2020
Set type: human proteins that interact, or are predicted to interact, with a virus or viral protein
Resource: http://phipster.org/

Genes (28):
- UBD (ubiquitin like modifier D)
- TARS1 (threonyl-tRNA synthetase 1)
- RAD23B (RAD23 nucleotide excision repair protein B)
- BRCA1 (BRCA1 DNA repair associated)
- FN1 (fibronectin 1)
- SQSTM1 (sequestosome 1)
- VCAM1 (vascular cell adhesion molecule 1)
- ITGA4 (integrin subunit alpha 4)
- SMAD3 (SMAD family member 3)
- DPPA5 (developmental pluripotency associated 5)
- KHSRP (KH-type splicing regulatory protein)
- EZR (ezrin)
- EGFR (epidermal growth factor receptor)
- MSN (moesin)
- UBC (ubiquitin C)
- SUMO1 (small ubiquitin like modifier 1)
- CDK2 (cyclin dependent kinase 2)
- GRB2 (growth factor receptor bound protein 2)
- ARHGEF4 (Rho guanine nucleotide exchange factor 4)
- ELAVL1 (ELAV like RNA binding protein 1)
- CAMK2A (calcium/calmodulin dependent protein kinase II alpha)
- HNRNPK (heterogeneous nuclear ribonucleoprotein K)
- VARS1 (valyl-tRNA synthetase 1)
- PFAS (phosphoribosylformylglycinamidine synthase)
- SRC (SRC proto-oncogene, non-receptor tyrosine kinase)
- SUMO2 (small ubiquitin like modifier 2)
- PCBP2 (poly(rC) binding protein 2)
- PCBP1 (poly(rC) binding protein 1)

Set: Human papillomavirus type 50 transforming protein E7 (gene: E7)
